# Ferroptosis

Organism: Homo sapiens
Source: miEAA, miRPathDB WikiPathways mature

microRNAs (20):
hsa-miR-125a-5p, hsa-miR-125b-1-3p, hsa-miR-4512, hsa-miR-4682, hsa-miR-106a-5p, hsa-miR-16-5p, hsa-miR-154-5p, hsa-miR-3918, hsa-miR-100-5p, hsa-miR-6826-5p, hsa-miR-92a-1-5p, hsa-miR-4640-3p, hsa-miR-26a-1-3p, hsa-miR-3682-3p, hsa-miR-5197-5p, hsa-miR-34a-5p, hsa-miR-4738-3p, hsa-miR-433-5p, hsa-miR-205-5p, hsa-miR-19a-3p
